Staphylococcus caprae: curated Gene Ontology annotations
Source: UniProt-GOA
Evidence codes: IDA direct assay; IPI physical interaction

biological process involved in interaction with host (biological process, GO:0051701)
- atlE (Bifunctional autolysin): involved in, IDA (has input UniProtKB:P02751) in interaction with taxon 9606 PMID:12167537

fibronectin binding (molecular function, GO:0001968)
- atlE: enables, IPI with UniProtKB:P02751 PMID:12167537
